NFE2 (nuclear factor, erythroid 2)
Homo sapiens, ChEA3 tissue library, liver

Content: genes co-expressed with the factor in samples of this tissue

Co-expressed genes (300):
GATA1, MFSD2B, TAL1, MPP1, XK, GMPR, PIP5K1B, GFI1B, C11orf21, BTK, OR2W3, RFESD, GYPE, HEMGN, MOB1B, LYL1, HBQ1, MYL4, ICAM4, TANGO2, KEL, GAB3, DMTN, CENPU, ADD2,
OSBP2, KLF1, RHCE, GYPA, HMGB2, GYPB, KIAA1586, CD36, SPATA9, SLFN14, ARMC8, C21orf58, ALAS2, GYPC, ERMAP, SSX2IP, EPB42, FECH, SNCA, MIGA2, HBG2, HMGB1, VCF1, UBAC1, ANKLE1,
TRIM58, EIF5AP2, HBBP1, SLC4A1, GCSAML, DNAJC6, EPB41, TENT5C, RHAG, CPOX, NT5M, HBA1, PARPBP, PPOX, SLC25A37, FAM117A, EIF2AK1, ABCC4, SPTB, TSPAN32, BNIP3L, HK1, LANCL3, CDKN2D, ABCB10,
CR1L, UROD, UROS, SPMAP2L, AC004381.6, NCOA4, TBPL1, KIF15, HBA2, DCLRE1A, VRK1, H2BC9, PRKAR2B, KCNH2, USP15, EPOR, LMO2, ANK1, TRAK2, CENPE, SPTA1, GTPBP2, MTURN, TREML2, LRRCC1,
BTRC, IL40, NCAPG, SCLT1, SOFU1, DCUN1D1, JARID2, CTCF, CTC-756D1.1, AMMECR1, E2F2, STON2, PHOSPHO1, H2BC12, HJURP, CDC27, RP11-673C5.1, DCK, CEP44, SMIM5, CLCN3, MKRN1, SH3TC2, NEIL3, YOD1,
DCLRE1B, HTRA2, NUSAP1, MLLT3, TAFA2, KIF20B, RGS6, ST8SIA6, NMNAT3, PRDX2, KIF18A, JAK2, ODAD4, OPA1, H2BC21, FBXO5, ERFE, C9orf40, RUNDC3A, SLC8A3, SHISA7, DCP2, TADA2A, BMP2K, FBXO7,
ASF1A, DNAJC9, CCP110, CLCN4, NTRK1, RAB6B, H2BC15, SPECC1, FHDC1, H3C10, PLK4, DLGAP5, FLACC1, NT5DC4, ASIC4, MIS18BP1, PIM1, GRAP2, CKAP2, MBNL1, HMBS, SLC25A21, RP13-228J13.6, H1-2, TRIM59,
LBR, SMIM1, NPL, PRKCB, NARF, ABCC5, BLVRB, P2RX1, AHSP, YPEL4, HMMR, FERMT3, DCAF12, GAB1, POLQ, LXN, ITGA4, UIMC1, PDCD10, CFAP210, ARHGAP19, MLC1, ARL4A, ZNF273, IPO11,
COPS3, CA8, CEP135, GPCPD1, LDB1, ZBTB34, TFRC, TFDP1, SLC38A5, KIF24, SLC22A16, AC104389.1, BTNL10P, SP4, STAP1, ZGRF1, PYCR2, ARHGAP11B, ACSBG1, AC006116.22, DPY19L2P1, CCNA2, ENPP7P8, INKA1, H4C8,
CEP162, RHD, AC073850.6, SYCP2L, AKAP4, KCTD20, MINPP1, TXNDC16, ITGB3BP, MCM10, CENPK, H4C10P, HMGB3P27, TAF4B, BLM, BARD1, RRM2, ABRAXAS1, MARCHF2, CEP20, KBTBD8, FANCB, NPAT, SPN, PARVB,
ESCO2, NBAS, SAXO6, AC005477.1, SWT1, DNM3, H3-3A, H2BC27P, H1-3, KRT1, CCDC144CP, KNL1, RUMY4, CERKL, CCDC18, FGFR1OP2, TRIM10, ORC1, SAMSN1, MFHAS1, MARCHF8, KREMEN1, NUF2, ZNF121, AKAP19,
SNAP23, DMC1, PSTPIP2, SHOC2, SIGLEC6, GBGT1, SMC2, DPY19L2, HBB, H2AC6, RBL1, TMCC2, H2BC14, USP32, RNF144A, ADIPOR1, KIF11, POC1B, RGS10, CDYL, H2BC12L, ZNF175, H1-5, NUP62CL, GP9
